ZNF628 (zinc finger protein 628)
Homo sapiens, ChEA3 tissue library, breast

Content: genes co-expressed with the factor in samples of this tissue

Co-expressed genes (300):
ZNF865, SCAF1, MAP1S, IRF2BP1, BTBD2, POLRMT, CACTIN, ZNF777, EPN1, FIZ1, FKBP8, SF3A2, FZR1, PAK4, RFX1, CPTP, MED25, CIC, ATP13A2, MAP3K11, DEAF1, STRN4, INTS1, SIX5, ZBTB45,
FBXW5, ZNF787, MED16, SH3GL1, NELFB, CTDP1, AGRN, TBC1D10B, MEX3D, PWWP2B, WDR24, PTPN23, PIP5K1C, RAVER1, SCAP, NCOR2, ZC3H3, AP2A1, FBXL19, ZNF282, KRABD3, ERF, BCAR1, FBRSL1, ARMC5,
MIER2, ZNF205, PKD1, CEP170B, LRP3, SNAPC4, WDR18, DOHH, PLEKHM2, ABHD17A, NOC4L, ATG2A, ZNF213, DCAF15, SBNO2, RNF31, ZNF524, SIRT6, WIZ, PIAS4, SHKBP1, DMWD, PPAN-P2RY11, ANAPC2, UBALD1,
RNPEPL1, CTBP1, PPP1R12C, VPS51, TNRC18, TSSC4, HSF1, NCKAP5L, VARS1, SCAMP4, PRR12, CAPN10, CHERP, ZYX, GLIS2, KLC2, CSNK1G2, TAF6, HECTD3, CDC42EP1, LZTS2, SLC2A4RG, CASKIN2, CHPF, PHRF1,
GNA11, EHMT2, SPATA2L, LMF2, SRF, AGAP3, CAPN15, RAI1, ARHGDIA, ZNF653, TBL3, AP3D1, PRAG1, SLC4A2, SARS2, ZNF574, MBD3, RABL6, FBXL14, PPP6R1, MAP2K2, PFKL, FOXP4, DGKZ, SSBP4,
FAM234A, PICK1, PELP1, POLD1, FASTK, TMEM259, GSK3A, ZNF784, FPGS, PLEKHH3, STK11, FAAP100, MLLT1, TMEM250, SLC52A2, TAF6L, NEURL4, SLC66A1, AHDC1, TAB1, PIGQ, LMTK3, HSPBP1, MAP3K6, DXO,
ZNF837, ZNF358, RAB11B, PKN3, CCDC9, DVL1, RPUSD1, ATG4D, BICRA, ZNF598, RNH1, PPP1R37, BAG6, CAMTA2, LTBP3, GAA, NR1H2, DAGLB, XAB2, WDR81, DGKQ, SCRIB, PGAP6, FRMD8, TESK1,
CTU2, ABHD16B, MAP2K7, GRAMD1A, SYMPK, MIDN, GPAA1, PPP1R26, PLXNB2, ZNF219, PRKCSH, PEX10, NFIC, PPP2R1A, ATP13A1, CACFD1, SLC25A1, HGS, CAMSAP3, OGFR, TCF3, TP53I13, MINK1, EEFSEC, WDTC1,
SAMD1, TMEM150A, DAPK3, ZNF316, STK25, ZFPL1, MIB2, CLPTM1, RPS6KA4, KCTD17, MGRN1, TEKTIP1, RP11-958N24.1, AP5B1, HSPG2, PIK3R2, PLPPR2, RRP7A, SPNS1, MIIP, LRP5, GIT1, TLE2, TICAM1, LRFN4,
XRCC3, DUSP8, OBSL1, KMT2B, ZNF444, TECPR1, PLA2G6, PEX14, PTDSS2, TRABD, MAFK, PRXL2B, INPP5E, DGCR2, PCIF1, LYPLA2, ARVCF, ZFPM1, SEPTIN9, ATN1, MARK4, TMEM129, ZBTB7A, PHETA1, NUCB1,
AMDHD2, INF2, TMEM184B, PKD1P1, FBXO46, FLYWCH1, PACS2, GPR137, LONP1, PCNX3, PPP1R13L, RHOT2, TELO2, RAB43, LAMA5, ACTN4, ZNF768, REPIN1, SLC25A22, ARHGEF10L, CABIN1, BCAR1P2, ZBTB7B, NCLN, CLCN7,
TMEM86B, SLC75A1, NDOR1, SLC38A10, ZDHHC1, B4GALT2, ZNF668, TBKBP1, DHX30, PRR7, BCL3, USP19, SCRN2, RBM42, PTOV1, SNAPC2, PKP3, HCFC1, SLC39A13, RP11-1212A22.1, REXO1, EML3, ZNF579, LRCH4, ZBTB22
